Organism: Homo sapiens
Source: miEAA, miRTarBase mature

microRNAs (2):
hsa-miR-335-5p, hsa-miR-484

microRNA set: CNFN
